Organism: Rattus norvegicus
Source: Rat Genome Database disease ontology annotations
Evidence codes: ISO sequence orthology; ISS sequence or structural similarity

Genes annotated directly (6):
- Stat3 (signal transducer and activator of transcription 3): ISS from MouseDO
- Lama4 (laminin subunit alpha 4): ISO from ClinVar PMID:25741868
- Mybpc3 (myosin binding protein C3): ISO from ClinVar PMID:21750094
- Fktn (fukutin): ISO from ClinVar PMID:25741868
- Casq2 (calsequestrin 2): ISO from ClinVar PMID:25741868
- Myh7 (myosin heavy chain 7): ISO from ClinVar PMID:25741868

Disease: peripartum cardiomyopathy
A dilated cardiomyopathy that is characterized by a weakness of the heart muscle that begins sometime during the final month of pregnancy through about five months after delivery.
Identifier: DOID:9997
Synonyms: antepartum peripartum cardiomyopathy; postpartum peripartum cardiomyopathy
Parent terms: is a dilated cardiomyopathy
